microRNA set: HSPB7
Species: Homo sapiens
Database: miEAA, miRTarBase mature

microRNAs (3):
- hsa-miR-98-5p
- hsa-miR-26b-5p
- hsa-miR-124-3p
